SLIT3 (Homo sapiens): relations recorded in curated interaction databases

SLIT3 interacts with CAPN1 (BIND/BioGRID/HPRD) [PMID 12358155]; H1-5 (IntAct/BioGRID) [PMID 30021884]; OTUB1 (IntAct/BioGRID) [PMID 26752685]; PRKN (BioGRID) [PMID 35256949]; ROBO2 (HPRD) [PMID 11754167]; SUGT1 (IntAct) [PMID 25036637]; VPS35 (IntAct) [PMID 24980502].